Gene set: Cell recruitment (pro-inflammatory response)
Species: Homo sapiens
Database: Harmonizome dataset Reactome Pathways 2024
Link: https://reactome.org/PathwayBrowser/#/R-HSA-9664424
Set type: pathway
Association: protein-pathway associations from curated pathways
Measurement: association by literature curation

Genes (26):
P2RX7 HMOX1 ENTPD1 NT5E NLRP3 C3 TXN NFKB2 PSTPIP1 C3AR1 IL18 APP P2RX4 PYCARD MEFV CTSG ENTPD5 NFKB1 IL1A TXNIP GSDMD HSP90AB1 SUGT1 RELA IL1B
CASP1
